# normal vegetative cell population growth (part 3 of 3)

Organism: Schizosaccharomyces pombe
Source: PomBase single-locus phenotype annotations
Further genes annotated only to more specific terms: 724

A cell population phenotype in which a population of cells grows normally (i.e. indistinguishably from wild type) in the vegetative growth phase of the life cycle. Cell population growth refers to an increase in the number of cells in the population as individual cells grow and divide.

Genes whose perturbation gives this phenotype, continued:
- atg43: atg43-deltaN164(C80) (partial_amino_acid_deletion, Not assayed or wild type, cell growth assay) PMID:33138913
- msc1 (Swr1 complex histone demethylase subunit Msc1): msc1delta (deletion, cell growth assay) PMID:26510788
- rbm10: rbm10delta (deletion, cell growth assay) PMID:33468217
- dna2: dna2-S219A (amino_acid_mutation, Not assayed or wild type, cell growth assay) PMID:22682245; dna2-C2 (amino_acid_mutation, Not assayed or wild type, cell growth assay) PMID:10880469; dna2-C2 (amino_acid_mutation, Not assayed or wild type, cell growth assay) PMID:15576681
- ypt7: ypt7delta (deletion, cell growth assay) PMID:28656962
- spx2: spx2delta (deletion, cell growth assay) PMID:35012333
- sea3: sea3delta (deletion, cell growth assay) PMID:33534698
- ssb1: rad11-D223Y (amino_acid_mutation, Not assayed or wild type, cell growth assay) PMID:29774234
- cdc11: cdc11-PD21 (unknown, Not assayed or wild type, cell growth assay) PMID:10924454; cdc11-S8D (amino_acid_mutation, Not assayed or wild type, cell growth assay) PMID:23297348; cdc11-S8A (amino_acid_mutation, Not assayed or wild type, cell growth assay) PMID:23297348
- iml1: iml1-R854A (amino_acid_mutation, Not assayed or wild type, cell growth assay) PMID:33534698
- spg1 (GTPase Spg1): spg1-106 (amino_acid_mutation, Not assayed or wild type, cell growth assay) PMID:10924454; spg1-PD19 (amino_acid_mutation, Not assayed or wild type, cell growth assay) PMID:10924454
- lem2: lem2delta (deletion, cell growth assay) PMID:27334362
- ssu72: ssu72-C13S (amino_acid_mutation, Not assayed or wild type, cell growth assay) PMID:32282918; ssu72-C13S (amino_acid_mutation, Not assayed or wild type, cell growth assay) PMID:41974504
- cdc15: cdc15-PD (unknown, Not assayed or wild type, cell growth assay) PMID:10924454; cdc15-E30K,E152K (amino_acid_mutation, Not assayed or wild type, cell growth assay) PMID:26702831; cdc15-287 (amino_acid_mutation, Not assayed or wild type, cell growth assay) PMID:15743909
- rad24: rad24-E185V (amino_acid_mutation, Not assayed or wild type, cell growth assay) PMID:38269097; rad24delta (deletion, cell growth assay) PMID:38899862; rad24delta (deletion, cell growth assay) PMID:38269097
- sck1 (serine/threonine protein kinase S6K family Sck1): sck1-K331A (amino_acid_mutation, Not assayed or wild type, cell growth assay) PMID:38269097; sck1delta (deletion, cell growth assay) PMID:38269097
- lam2: lam2delta (deletion, cell growth assay) PMID:26689777
- prp4: prp4-Y320F (amino_acid_mutation, Not assayed or wild type, cell growth assay) PMID:9102632; prp4-SX1 (amino_acid_mutation, Not assayed or wild type, cell growth assay) PMID:9102632; prp4-SX2 (amino_acid_mutation, Not assayed or wild type, cell growth assay) PMID:9102632; 7 more
- wsp1: wsp1+ (wild_type, Knockdown, cell growth assay) PMID:15615784; wsp1delta (deletion, cell growth assay) PMID:15615784
- cdc4: cdc4-S2D,S6D (amino_acid_mutation, Not assayed or wild type, cell growth assay) PMID:10364209; cdc4-8 (amino_acid_mutation, Not assayed or wild type, cell growth assay) PMID:11942609; cdc4-S2A,T3A,S6A (amino_acid_mutation, Not assayed or wild type, cell growth assay) PMID:10364209; 4 more
- gmh3: gmh3::ura4+ (disruption, Not assayed or wild type, cell growth assay) PMID:9839953
- rad25: rad25delta (deletion, cell growth assay) PMID:38269097; rad25-E184V (amino_acid_mutation, Not assayed or wild type, cell growth assay) PMID:38269097
- pcn1: pcn1-13 (amino_acid_mutation, Not assayed or wild type, cell growth assay) PMID:9563836; pcn1-22 (amino_acid_mutation, Not assayed or wild type, cell growth assay) PMID:10449724; pcn1-22 (amino_acid_mutation, Not assayed or wild type, cell growth assay) PMID:9563836; 33 more
- gld1: gld1delta (deletion, cell growth assay) PMID:20396879
- hmt2: hmt2-E396K (amino_acid_mutation, Not assayed or wild type, cell growth assay) PMID:10224084
- rfc3: rfc3-38 (unknown, Not assayed or wild type, cell growth assay) PMID:10588638; rfc3-36 (unknown, Not assayed or wild type, cell growth assay) PMID:10588638; rfc3-39 (unknown, Not assayed or wild type, cell growth assay) PMID:10588638; 1 more
- snR10: snR10delta (deletion, cell growth assay) PMID:15716270
- cdc48: cdc48-1 (unknown, Not assayed or wild type, cell growth assay) PMID:22730331
- cdc16: cdc16-116 (amino_acid_mutation, Not assayed or wild type, cell growth assay) PMID:26702831; cdc16-116 (amino_acid_mutation, Not assayed or wild type, cell growth assay) PMID:20876564
- pka1: pka1delta (deletion, cell growth assay) PMID:21869531; pka1-sam6 (partial_amino_acid_deletion, Not assayed or wild type, cell growth assay) PMID:21869531; pka1-T356E (amino_acid_mutation, Not assayed or wild type, cell growth assay) PMID:15611161; 1 more
- rsv2: rsv2delta (deletion, cell growth assay) PMID:36174923; rsv2delta (deletion, cell growth assay) PMID:17927811
- mcm5: nda4-108 (amino_acid_mutation, Not assayed or wild type, cell growth assay) PMID:15194812
- rhb1: rhb1-D122A (amino_acid_mutation, Overexpression, cell growth assay) PMID:10835385; rhb1+ (wild_type, Overexpression, cell growth assay) PMID:10835385
- iss10: iss10delta (deletion, cell growth assay) PMID:33574613
- uaf2: uaf2-Y108A,F111A (amino_acid_mutation, Not assayed or wild type, cell growth assay) PMID:15548596
- snR107: snR107-21ntdelta (partial_nucleotide_deletion, Not assayed or wild type, cell growth assay) PMID:40185772; snR107-ASE2mut (nucleotide_mutation, Not assayed or wild type, cell growth assay) PMID:40185772; snR107-ASE1mut (nucleotide_mutation, Not assayed or wild type, cell growth assay) PMID:40185772; 2 more
- ctf18: ctf18delta (deletion, cell growth assay) PMID:18045993; ctf18delta (deletion, cell growth assay) PMID:20967229
- alp11: alp11-1-163 (partial_amino_acid_deletion, Not assayed or wild type, cell growth assay) PMID:10905343
- pmr1: pmr1delta (deletion, cell growth assay) PMID:42742843
- nrd1: nrd1delta (deletion, cell growth assay) PMID:9671458
- raf2: raf2delta (deletion, cell growth assay) PMID:23267073
- uvi15: uvi15delta (deletion, cell growth assay) PMID:7898433
- for3: for3delta (deletion, cell growth assay) PMID:26941334
- aah2: aah2delta (deletion, cell growth assay) PMID:40668835
- ubr1: ubr1delta (deletion, cell growth assay) PMID:24497846
- srs2: srs2delta (deletion, cell growth assay) PMID:19205745
- sck2: sck2delta (deletion, cell growth assay) PMID:38269097
- rga1: rga1-GAP (partial_amino_acid_deletion, Overexpression, cell growth assay) PMID:11737264
- SPOM_SPNCRNA.1321: SPNCRNA.1321delta (deletion, microscopy) PMID:29735745
- nab2: nab2delta (deletion, cell growth assay) PMID:41974504
- ulp2: ulp2delta (deletion, cell growth assay) PMID:26221037
- aat1 (amino acid permease): aat1delta (deletion, cell growth assay) PMID:40402811
- egt1: egt1delta (deletion, cell growth assay) PMID:24828577
- asp1: asp1-H397A (amino_acid_mutation, Not assayed or wild type, cell growth assay) PMID:38899862; asp1-H397A (amino_acid_mutation, Not assayed or wild type, cell growth assay) PMID:38940614; asp1-H397A (amino_acid_mutation, Not assayed or wild type, cell growth assay) PMID:35012333; 12 more
- epr1: epr1delta (deletion, cell growth assay) PMID:32735772; epr1delta (deletion, cell growth assay) PMID:37553386
- ain1: ain1delta (deletion, cell growth assay) PMID:11294907; ain1delta (deletion, cell growth assay) PMID:15743909
- duf89: duf89delta (deletion, cell growth assay) PMID:38899862
- rgf3: rgf3+ (wild_type, Knockdown, cell growth assay) PMID:37039135; rgf3-s44 (unknown, Not assayed or wild type, cell growth assay) PMID:26702831
- SPOM_SPAC1071.09C: djc9delta (deletion, cell growth assay) PMID:39878217
- cbf12: cbf12(DBM) (amino_acid_mutation, Not assayed or wild type, cell growth assay) PMID:38482739
- paf1 (RNA polymerase II-associated Paf1 complex protein): paf1delta (deletion, cell growth assay) PMID:28218250
- int6: int6delta (deletion, cell growth assay) PMID:12553909; int6delta (deletion, cell growth assay) PMID:11134033
- rfp2: rfp2delta (deletion, cell growth assay) PMID:27398807
- pab2: pab2-delta-C28 (partial_amino_acid_deletion, Overexpression, cell growth assay) PMID:17213188; pab2delta (deletion, cell growth assay) PMID:24945319
- myo51: myo51delta (deletion, cell growth assay) PMID:11112691
- cdc2: cdc2-1w (amino_acid_mutation, Not assayed or wild type, cell growth assay) PMID:26131711; cdc2-22 (unknown, Not assayed or wild type, cell growth assay) PMID:24656819; cdc2-33 (amino_acid_mutation, Not assayed or wild type, cell growth assay) PMID:24656819; 1 more
- dfg501: dfg501delta (deletion, cell growth assay) PMID:38633868
- lsd1: lsd1-ao (amino_acid_mutation, Not assayed or wild type, cell growth assay) PMID:17371846; lsd1-KK603AA (amino_acid_mutation, Not assayed or wild type, cell growth assay) PMID:17434129
- pxd1: pxd1delta (deletion, cell growth assay) PMID:32692737; pxd1-PIP4A (amino_acid_mutation, Not assayed or wild type, cell growth assay) PMID:32692737
- psm1: psm1-K1200A (amino_acid_mutation, Not assayed or wild type, cell growth assay) PMID:29898918
- arp2: arp2-E316K (amino_acid_mutation, Knockdown, cell growth assay) PMID:10588653
- lrs1: lrs1-hmt (unknown, Not assayed or wild type, cell growth assay) PMID:29330317
- grx1: grx1delta (deletion, cell growth assay) PMID:28640807
- snR90: snR90delta (deletion, cell growth assay) PMID:15716270
- rtt109: rtt109delta (deletion, cell growth assay) PMID:39878217
- gtr1: gtr1delta (deletion, cell growth assay) PMID:26689777
- pik3: pik3delta (deletion, cell growth assay) PMID:8719881
- crb2: crb2-T187A (amino_acid_mutation, Not assayed or wild type, cell growth assay) PMID:24074952; crb2-T235A (amino_acid_mutation, Not assayed or wild type, cell growth assay) PMID:24074952; crb2-T215A (amino_acid_mutation, Not assayed or wild type, cell growth assay) PMID:24074952; 1 more
- pab1: pab1-4 (unknown, Not assayed or wild type, cell growth assay) PMID:20876564; pab1-1 (amino_acid_insertion, Not assayed or wild type, cell growth assay) PMID:27398807
- gsk3: gsk3delta (deletion, cell growth assay) PMID:8524294
- cut12: stf1-2 (unknown, Not assayed or wild type, cell growth assay) PMID:2245912; cut12.s11 (amino_acid_mutation, Not assayed or wild type, cell growth assay) PMID:2245912; stf1-3 (unknown, Not assayed or wild type, cell growth assay) PMID:2245912; 1 more
- cka1: cka1+ (wild_type, Overexpression, cell growth assay) PMID:8264625
- ndk1: ndk1-S119G (amino_acid_mutation, Overexpression, cell growth assay) PMID:7499258; ndk1-P95S (amino_acid_mutation, Overexpression, cell growth assay) PMID:7499258
- pcm1: pcm1-hmt7 (unknown, Not assayed or wild type, cell growth assay) PMID:29330317
- spd1 (ribonucleotide reductase (RNR) inhibitor): spd1delta (deletion, cell growth assay) PMID:16252005
- mcp6: mcp6delta (deletion, cell growth assay) PMID:16111942
- ufd1: ufd1-4 (amino_acid_mutation, Not assayed or wild type, cell growth assay) PMID:22730331; ufd1delta-Ct (partial_amino_acid_deletion, Not assayed or wild type, cell growth assay) PMID:22730331; ufd1-3 (amino_acid_mutation, Not assayed or wild type, cell growth assay) PMID:22730331; 1 more
- clr4: clr4delta (deletion, cell growth assay) PMID:15947136
- cdc42: cdc42-mCherrySW-psy1TM (fusion_or_chimera, Not assayed or wild type, cell growth assay) PMID:25837586; cdc42-mCherrySW-ritC (fusion_or_chimera, Not assayed or wild type, cell growth assay) PMID:25837586
- ura6: ura6-S133R (amino_acid_mutation, Not assayed or wild type, cell growth assay) PMID:41790722; ura6-dup(117-128) (amino_acid_insertion, Not assayed or wild type, cell growth assay) PMID:41790722; ura6-S33N (amino_acid_mutation, Not assayed or wild type, cell growth assay) PMID:41790722; 4 more
- tel2: tel2-S490A/T493A (amino_acid_mutation, Not assayed or wild type, cell growth assay) PMID:27935167
- rhp16: rhp16delta (deletion, cell growth assay) PMID:8879272
- spo4: spo4delta (deletion, microscopy) PMID:11739743
- ubc13: ubc13delta (deletion, cell growth assay) PMID:38718864
- ubc4 (ubiquitin-conjugating enzyme Ubc4): ubc4-P61S (amino_acid_mutation, Not assayed or wild type, cell growth assay) PMID:21324894
- gaf1: gaf1delta (deletion, cell growth assay) PMID:26152587; gaf1delta (deletion, cell growth assay) PMID:22900017
- dis32: dis32delta (deletion, cell growth assay) PMID:39333464
- bhd1: bhd1delta (deletion, cell growth assay) PMID:28656962
- nab3 (poly(A)-binding protein Nab3): nab3delta (deletion, cell growth assay) PMID:41974504
- shr3: shr3delta (deletion, cell growth assay) PMID:11069779
- pst2: pst2delta (deletion, cell growth assay) PMID:28218250; pst2delta (deletion, cell growth assay) PMID:17450151
- alp4: alp4-D440E (amino_acid_mutation, Not assayed or wild type, cell growth assay) PMID:35286199
- apl3: apl3delta (deletion, cell growth assay) PMID:27974503
- spc7: spc7-S4D,S9D (amino_acid_mutation, Not assayed or wild type, cell growth assay) PMID:21712547; spc7-S4A,S9A (amino_acid_mutation, Not assayed or wild type, cell growth assay) PMID:21712547; spc7-3A (amino_acid_mutation, Not assayed or wild type, cell growth assay) PMID:21712547; 7 more
- snf22: snf22delta (deletion, cell growth assay) PMID:38899862; snf22-D996A-E997A (amino_acid_mutation, Not assayed or wild type, cell growth assay) PMID:38899862
- rtf2: rtf2delta (deletion, cell growth assay) PMID:37615341
- gpx1: gpx1delta (deletion, cell growth assay) PMID:36174923
- gde1: gde1-E846A,D848A (amino_acid_mutation, Not assayed or wild type, cell growth assay) PMID:35012333; gde1-H811A,R812A (amino_acid_mutation, Not assayed or wild type, cell growth assay) PMID:35012333; gde1-Y22F,K26A,N140A (amino_acid_mutation, Not assayed or wild type, cell growth assay) PMID:35012333
- pck1 (protein kinase C (PKC)-like Pck1): pck1::ura4+ (disruption, Not assayed or wild type, cell growth assay) PMID:8463273
- mde5: mde5delta (deletion, cell growth assay) PMID:40668835
- usp107: usp107-DAmP (fusion_or_chimera, Overexpression, cell growth assay) PMID:28446597
- skb1: skb1+ (wild_type, Overexpression, cell growth assay) PMID:9843966
- itr1 (myo-inositol transmembrane transporter Itr1): itr1delta (deletion, cell growth assay) PMID:9560432
- txl1 (thioredoxin-1-like protein Txl1): txl1delta (deletion, cell growth assay) PMID:28640807; txl1delta (deletion, cell growth assay) PMID:21091378
- mtl2: mtl2delta (deletion, cell growth assay) PMID:23907979
- snR92: snR92delta (deletion, cell growth assay) PMID:15716270
- pep12: pep12delta (deletion, cell growth assay) PMID:21757403
- adf1: adf1-KMC (amino_acid_mutation, Not assayed or wild type, cell growth assay) PMID:16467379; adf1-M1 (amino_acid_mutation, Not assayed or wild type, cell growth assay) PMID:22024167; adf1-M1A (amino_acid_mutation, Not assayed or wild type, cell growth assay) PMID:22024167; 1 more
- cds1: cds1delta (deletion, cell growth assay) PMID:38718864; cds1delta (deletion, cell growth assay) PMID:18667534
- zas1: zas1-cdelta212-254 (other, Not assayed or wild type, cell growth assay) PMID:29735745; zas1-cLinker (other, Not assayed or wild type, cell growth assay) PMID:29735745; zas1-c (other, Not assayed or wild type, cell growth assay) PMID:29735745
- prp43: prp43-DAmP (fusion_or_chimera, Not assayed or wild type, cell growth assay) PMID:28446597
- bgs4: cwg1-1 (unknown, cell growth assay) PMID:1828464; pbr1-8 (amino_acid_mutation, Not assayed or wild type, cell growth assay) PMID:7592316
- spt16 (histone H2A-H2B chaperone, FACT complex subunit Spt16): spt16-2 (unknown, Not assayed or wild type, cell growth assay) PMID:28218250; spt16-1 (unknown, Not assayed or wild type, cell growth assay) PMID:28218250
- mok13: mok13+ (wild_type, Overexpression, cell growth assay) PMID:16420355; mok13delta (deletion, cell growth assay) PMID:16420355
- slx1: slx1delta (deletion, cell growth assay) PMID:14528010
- snR36: snR36delta (deletion, cell growth assay) PMID:15716270
- sid2: sid2+ (wild_type, Overexpression, cell growth assay) PMID:10459013; sid2-PD11 (unknown, Not assayed or wild type, cell growth assay) PMID:10924454
- mcm4: mcm4-c70 (partial_amino_acid_deletion, Not assayed or wild type, cell growth assay) PMID:18753627; mcm4-c106 (partial_amino_acid_deletion, Not assayed or wild type, cell growth assay) PMID:18753627; mcm4delta828-911 (partial_amino_acid_deletion, Not assayed or wild type, cell growth assay) PMID:18753627; 1 more
- ksg1: ksg1-as (amino_acid_mutation, Not assayed or wild type, cell growth assay) PMID:39476757; ksg1+ (wild_type, Overexpression, cell growth assay) PMID:10071224; ksg1-208 (amino_acid_mutation, Not assayed or wild type, cell growth assay) PMID:10071224
- aip1: aip1delta (deletion, cell growth assay) PMID:25451933
- cbf11: cbf11delta (deletion, cell growth assay) PMID:39652606
- mud1: mud1delta (deletion, cell growth assay) PMID:37615341
- cbh1: cbh1delta (deletion, cell growth assay) PMID:17112379
- sea2: sea2delta (deletion, cell growth assay) PMID:33534698
- vtc2: vtc2delta (deletion, cell growth assay) PMID:35012333
- psk1: psk1delta (deletion, cell growth assay) PMID:38269097
- mis18: mis18-818 (amino_acid_mutation, Not assayed or wild type, cell growth assay) PMID:26921242; mis18-262+Y90A (amino_acid_mutation, Not assayed or wild type, cell growth assay) PMID:26921242; mis18-818+Y114A (amino_acid_mutation, Not assayed or wild type, cell growth assay) PMID:26921242; 3 more
- mcl1 (DNA polymerase alpha accessory factor Mcl1): mcl1-101 (amino_acid_mutation, Not assayed or wild type, cell growth assay) PMID:15915339; mcl1-3 (fusion_or_chimera, Not assayed or wild type, cell growth assay) PMID:38285941; mcl1-4 (fusion_or_chimera, Not assayed or wild type, cell growth assay) PMID:38285941
- cut2: cut2+ (wild_type, Overexpression, microscopy) PMID:26527280; cut2-364 (partial_amino_acid_deletion, Not assayed or wild type, cell growth assay) PMID:30072439; cut2(81-156),EA2 (amino_acid_deletion_and_mutation, Overexpression, cell growth assay) PMID:16483313
- ppr7: ppr7delta (deletion, cell growth assay) PMID:27886462
- swi3: swi3-K47N (amino_acid_mutation, Not assayed or wild type, cell growth assay) PMID:20967229; swi3-N17I (amino_acid_mutation, Not assayed or wild type, cell growth assay) PMID:20967229; swi3-E39 (amino_acid_mutation, Not assayed or wild type, cell growth assay) PMID:20967229; 14 more
- eng1: eng1delta (deletion, cell growth assay) PMID:40402811
- ppa2: ppa2delta (deletion, cell growth assay) PMID:38971312; ppa2delta (deletion, cell growth assay) PMID:27398807
- srp54: srp54-E277Q (amino_acid_mutation, Not assayed or wild type, cell growth assay) PMID:10079327; srp54-E283A,R284A (amino_acid_mutation, Not assayed or wild type, cell growth assay) PMID:10079327; srp54+ (wild_type, Knockdown, cell growth assay) PMID:7969124; 16 more
- arf6: arf6delta (deletion, cell growth assay) PMID:18060866
- mid1: mid1delta (deletion, cell growth assay) PMID:26702831
- alp13: alp13delta (deletion, cell growth assay) PMID:17450151
- gdt2: gdt2delta (deletion, cell growth assay) PMID:42742843
- alp7: alp7-4A (amino_acid_mutation, Not assayed or wild type, Western blot assay) PMID:23770679
- pob3: pob3delta (deletion, cell growth assay) PMID:17614284
- clr3: clr3delta (deletion, cell growth assay) PMID:11884604
- pku80: pku80delta (deletion, cell growth assay) PMID:18854158; pku80delta (deletion, cell growth assay) PMID:17936710
- asf1: asf1-30 (amino_acid_mutation, cell growth assay) PMID:21324894; asf1-(1-161) (partial_amino_acid_deletion, Not assayed or wild type, cell growth assay) PMID:39878217
- crm1: crm1-809 (amino_acid_mutation, Not assayed or wild type, cell growth assay) PMID:2647765; crm1-809 (amino_acid_mutation, Not assayed or wild type, cell growth assay) PMID:12376568; caf7-ts (unknown, Not assayed or wild type, cell growth assay) PMID:8569688; 1 more
- cwg2: cwg2-1 (amino_acid_mutation, cell growth assay) PMID:1828464
- yam8: yam8delta (deletion, cell growth assay) PMID:11016847; ehs1-1 (amino_acid_mutation, cell growth assay) PMID:11016847
- swi1: swi1-1 (disruption, Not assayed or wild type, cell growth assay) PMID:30759238; swi1delta (deletion, cell growth assay) PMID:18045993; swi1delta (deletion, cell growth assay) PMID:19422421; 2 more
- hem14: hem14delta (deletion, cell growth assay) PMID:28377506
- ppr5: ppr5delta (deletion, cell growth assay) PMID:27886462
- npr2: npr2::kanMX4 (disruption, Null, cell growth assay) PMID:26689777; npr2::ura4+ (disruption, Null, cell growth assay) PMID:26689777
- dpb4: dpb4-deltaHF (partial_amino_acid_deletion, Not assayed or wild type, cell growth assay) PMID:29109278; dpb4-deltaC (partial_amino_acid_deletion, Not assayed or wild type, cell growth assay) PMID:29109278
- wtf10: wtf10(73-160)-swap-wtf5(73-171)-GFP::GBP-DUB (other, Ectopic, cell growth assay) PMID:38097609; wtf10(73-142)-swap-wtf5(73-142)-GFP::GBP-DUB (other, Ectopic, cell growth assay) PMID:38097609
- cdc12: cdc12-112 (amino_acid_mutation, Not assayed or wild type, cell growth assay) PMID:15743909
- syj1: syj1delta (deletion, cell growth assay) PMID:29975157
- nas6: nas6delta (deletion, cell growth assay) PMID:24497846
- hva22: hva22delta (deletion, cell growth assay) PMID:37553386

Identifier: FYPO:0001357
Synonyms: vegetative population growth normal
Parent terms: is a normal cell population growth; is a vegetative cell population growth phenotype; is a viable vegetative cell population
Child terms with annotated genes: normal growth on ammonia nitrogen source (2); normal growth on proline nitrogen source (4); normal cell population growth at high temperature (142); normal growth on nickel cation (4); normal growth on lead ion (2); normal growth on bismuth (1); normal growth on methyl methanesulfonate (126); normal growth on mercaptoethanol (1); normal growth on sodium dodecyl sulfate (6); normal growth on ethanol (3); normal growth on sorbitol (52); normal growth on hydrogen peroxide (44); normal growth on hydroxyurea (136); normal growth on thiabendazole (101); normal growth during cellular response to UV (121); normal growth on mevastatin (1); normal growth on miconazole (24); normal growth on amphotericin B (19); normal growth on actinomycin D (2); normal growth on calcium (22); normal growth during cellular response to osmotic stress (40); normal growth on cisplatin (41); normal growth on dithiothreitol (6); normal growth on papulacandin B (4); normal growth on CCCP (1); normal growth on Gentian violet (1); normal growth on amiloride (1); normal growth on methylamine (1); normal growth on glucose carbon source (322); normal growth on fructose carbon source (2); normal growth on sucrose carbon source (3); normal growth on maltose carbon source (7); normal growth on cell wall-degrading enzymes (13); normal growth on cycloheximide (16); normal growth on cadmium (19); normal growth on staurosporine (8); normal growth on tert-butyl hydroperoxide (5); normal growth on diamide (6); normal growth on anisomycin (2); normal growth on glycerol carbon source (24); normal growth on erythromycin (1); normal growth on trichodermin (1); normal growth on antimycin A (21); normal growth on tetracycline (1); normal growth on chloramphenicol (1); normal growth during cellular response to freezing (3); normal growth on tacrolimus (10); normal growth on caffeine (32); normal growth on leptomycin B (2); normal growth on L-thialysine (1); normal growth on L-canavanine (11); normal growth on dipeptide nitrogen source (3); normal growth on tetrapeptide nitrogen source (2); normal growth on leucine nitrogen source (1); normal growth on glutathione (1); normal growth on carbendazim (19); normal growth on benomyl (3); normal growth on brefeldin A (2); normal growth on 4-nitroquinoline N-oxide (14); normal growth on camptothecin (90)
